GO term: lymphatic endothelial cell differentiation
Species: Homo sapiens
Database: Gene Ontology annotations
Description: The process in which a venous blood vessel endothelial cell acquires specialized features of a lymphatic vessel endothelial cell, a thin flattened cell that lines the inside surfaces of lymph vessels.
Identifier: GO:0060836
Parent terms: is a endothelial cell differentiation; part of lymph vessel development
Child terms with annotated genes: lymphatic endothelial cell fate commitment (3)
Aspect: biological process
Evidence codes: IDA direct assay; IEA electronic annotation; IMP mutant phenotype; ISS sequence or structural similarity

Genes annotated directly (7):
- ACVR2B (activin A receptor type 2B): involved in, ISS; IEA
- ACVRL1 (activin A receptor like type 1): involved in, IMP PMID:19903896; IEA
- BMPR2 (bone morphogenetic protein receptor type 2): involved in, ISS; IEA
- PROX1 (prospero homeobox 1): involved in, IDA PMID:12198161; IEA
- PROX2 (prospero homeobox 2): involved in, IEA
- SOX18 (SRY-box transcription factor 18): involved in, ISS
- TIE1 (tyrosine kinase with immunoglobulin like and EGF like domains 1): acts upstream of or within, ISS

Further genes annotated to more specific terms (2):
NR2F2, PDPN
